Organism: Mus musculus
Source: Enrichr library Allen Brain Atlas
Set type: genes expressed above or below the brain average in a brain structure
Resource: http://www.brain-map.org/

Up-regulated or higher (301):
Grp, Abcb7, Abhd15, Acot8, ACSM2A, Actrt2, Adam20, Adamts16, Adcy8, Adgrf4, Aebp1, Agpat2, Akap3, Alk, Alox15, Aloxe3, Amn, Ankrd22, Antxr1, Ap1s3, Apoa5, Arhgap28, Arhgap30, Arhgap5, Arhgef16,
Arsi, Atf7, Atp10b, Axin1, Axl, Bend7, Bgn, Bmp4, Bmper, Btn2a2, C12ORF73, C16ORF70, C1d, C2, C3ar1, C9ORF43, Capn13, Cpb2, Casz1, Catsperb, Catsperg2, Cav1, Cbr3, Ccdc158, Ccin,
Ccl4, Ccnd3, Cd300lf, Cd93, Cdc25c, Cdh16, Cdh20, Cdh9, Ceacam20, Cel, Cep350, Ces4a, Chd1, Chl1, Ciita, Cip2a, Clec12a, Cnga1, Cnn1, Col1a1, Col23a1, Cox4i2, Cpt1c, Creb5, Csf2ra,
CSHL1, Cth, Ctsw, CYP2C8, Cytip, Dapl1, Ddit4l, Dkk3, Dok5, Dsc3, Dse, Dsg2, E2f8, Edn1, Efcab7, Efemp1, Egfl6, Egfr, Elf1, Entpd8, Esam, Etv2, F3, Fam180a, Fastkd5,
Fbln1, Fcer2a, Fcgrt, Fiz1, Flt3l, Fn1, Foxd1, Frem2, Fyco1, Fzd2, Gata3, Gdf15, Gdpd3, Gemin4, Gjd4, Gli3, Glis3, Gosr1, Gpr141, Gpr161, Gpr33, Gps2, Gtsf1l, Guca1a, Guca2a,
Haao, Heca, Hic1, Higd1c, Hsd17b6, Ier5, Ifi35, Il1r1, Iqcf5, Itgb7, Itih2, Itih5, Kctd19, Khdrbs2, Khdrbs3, Kif23, Kiss1r, Klf5, Knl1, Krt8, Lcn6, Lct, Ldlrap1, Lhx4, Lins1,
Lipk, Lipm, Llph, Loxl4, Lrrc25, Lrrc39, Lrtm1, Lyg1, Mad2l1bp, Mcm6, Mdp1, Mmp8, Mocs3, Mrpl1, Ms4a13, Myl2, Myoc, Myom1, Nat8, Nedd9, Nemp2, Neurod6, Nfix, Nfkbil1, Npy1r,
Nr1h3, Nr3c2, Nt5c1b, Nt5c2, Olfm4, Olfml1, Opn1sw, OR11L1, Id3, Or51s1, Or5a1, Or5ar1, Or6a2, Or6b1, Or6n1, OR8H1, P2rx1, Pask, Pde6a, Pex12, Pgm5, Pitx3, Piwil4, Pkhd1l1, Pms2,
Pnrc2, Pou4f2, Pou5f1, Prf1, Prg2, Prss58, Ptgis, Ptpn7, Ptpru, Pxmp2, Pygl, Rab8b, Rag1, Rai2, Rassf7, Rbl1, Reg4, Retn, Rgn, Rhbg, Rhcg, Rhoh, Rnase10, Rnf111, Rnf43,
Rph3al, Rras2, Rspo2, Rwdd4a, Rxfp1, S100g, SAA2-SAA4, Sall1, Samd7, Satb2, Scaf11, Serping1, Sgcd, Sinhcaf, Six5, Slamf1, Slc15a1, Slc17a3, Slc25a43, Slc26a1, Slc26a11, Slc30a8, Slc38a11, Slc6a12, Slc6a18,
SLCO1A2, Slmap, Smpdl3b, Sp110, Spaca1, Spata19, Spib, Spint1, St3gal1, Stab1, Sun5, Taar9, Tacc3, Tap2, Tceanc, Tcf4, Tchhl1, Tcl1, Teddm1a, Tgif2lx1, Thbd, Ticam1, Tle3, Tmc1, Tmc6,
Tmem100, Tmem185b, Tmem221, Tmem236, Tmprss11f, Tnfsf15, Tox, Trib2, Trpc4, Tslp, Txndc2, Uaca, Ube2l6, Vezf1, Vsig2, Wdr36, Wtip, Xrcc3, Zbtb16, Zfp90, Zic3, Zkscan17, ZNF449, Zpld1, Zscan10,
Zswim3

Down-regulated or lower (300):
Aatf, Abca7, Abcc2, Abhd4, Abt1, Acly, Actl6a, Adhfe1, Aen, Agap1, Agrn, Aknad1, Akr1b10, Ankfn1, Anln, Ano10, Antkmt, Ap1ar, Apba3, Apeh, Arhgef40, Arid4b, Arl10, Arvcf, Asb7,
Atg9b, Atox1, Atxn7l2, Aurkb, B4galnt2, Bank1, Batf, Bcl2, Bcl2l13, Bmp10, Bphl, Bpnt2, C15ORF26, C16ORF59, C17ORF80, C19ORF57, C1ORF174, C22ORF23, C3ORF20, Cacng4, Ccdc47, Ccl11, Ccm2, Ccndbp1, Cdc50b,
Cdkl1, Cdr2, Cep120, Chst7, Cldn12, Copg2, Cops3, Cotl1, Cpne1, Cpsf2, Cryba4, Ctdp1, Ctnnal1, Cul4b, Cxcl3, Dach2, Dck, Dclre1b, Dct, Derl3, Dhrs13, Dip2b, Dnajb4, Dnajc24, Dnmbp,
Dnmt3a, Drc7, Drd5, Dscam, Dydc2, E4f1, Ebi3, Ech1, Eif3f, Eif4ebp3, Elf2, Epha8, Exog, Fads3, Fam170b, Fam20c, Fam81b, Fanci, Farsa, Fastkd2, Fcamr, Fchsd1, Fggy, Fig4, Fmnl3,
Folr2, Fpgs, Ghrl, Gimap4, Gjb1, Gkap1, Gnb3, Gpr107, Gpr75, Gpx2, Grhl2, Gtf2ird1, Gtf3c5, Gtf3c6, Hacd1, Haus2, Hexim2, Hlx, Hmga1, Hpcal1, Isoc1, Itfg2, Itgam, Itgb1bp1, Jkamp,
Kash5, Kctd20, Kctd8, KIAA1377, Kif13a, Kif3a, Klhdc9, Klhl14, Klhl9, Klk6, Krt26, Kti12, Lancl3, Lbx1, Lgr5, Lin28b, Lmcd1, LOC101929469, Lpcat1, Lrch1, Lrp2bp, Lrrc27, Lsm3, Man1b1, Maob,
Mbd4, Mbip, Mesd, MGC50722, Mia2, Mlxip, Mmp13, Mmp15, Mmp7, Mrpl19, Mrps2, Mrps6, Msh5, mt-Nd3, Myh10, Myo10, Nanos3, Nap1l4, NAT6, Ndufaf1, Ndufb4, Nek9, Nfatc1, Nfatc2, Ngrn,
Nit2, Nme5, Noc3l, Myc, Nrip2, Nsfl1c, Ntaq1, Nucb1, Onecut1, Ostc, Oxsr1, P2ry14, Pacc1, Panx1, Pappa2, Paqr5, Patz1, Pcsk6, Pdcl3, Pde8a, Peg10, Pgrmc2, Phactr4, Phlpp2, Pkn2,
Pkn3, Plbd2, Plcb4, Plekhm3, Plg, Plk3, Poldip3, Rpa2, Ppm1n, Ppp1r3f, Praf2, Prdx5, Prkar2a, Prkch, Prpsap2, Psma6, Psmb6, Ptbp2, Ptpn22, Pym1, Qtgal, Rala, Ralb, Rnf215, Rpp30,
Rrad, Rragb, Sanbr, Sc5d, Sfrp2, Sgo2a, Sh2b2, Sim2, Sirt4, Slc1a6, Slc20a2, Slc25a25, Slc30a9, Slc38a10, Slc45a4, Slc5a12, Slc5a9, Slc61a1, Slc72a1, Snrnp48, Snx13, Sox15, Spag7, Srd5a3, Srsf1,
Stx16, Sufu, Susd2, TAS2R16, Tbc1d10c, Tbk1, Tbx2, Tead4, Tfe3, Tfpi, Tgds, Tigd4, Timcc, Timm23, Tkt, Tll2, Tmc4, Tmed3, Tmem196, Tmem67, TNFRSF10A, Tonsl, Tph1, Traf5, Trim39,
Trim56, Trip11, Trmt11, Tssk4, Ube2o, Ubr4, Ufsp1, Vars1, Vasp, Veph1, Xcl1, Ythdc1, Zdhhc22, Zfand2a, Zfp1, Zfp202, Zfp217, Zfp219, Zfp462, Zfp503, Zfp521, Zfp608, Zmpste24, ZNF266, ZNF444

Gene set: Presubiculum, layer 2
